# SUPT6H (SPT6 homolog, histone chaperone and transcription elongation factor) (part 2 of 3)

Organism: Homo sapiens
Source: GTRD 20.06
Method: at least one ChIP-seq meta-cluster of the factor in the promoter, -1000 to +100 bp from the transcription start site

Bound genes, continued:
ENSG00000255513, ENSG00000255639, ENSG00000255949, ENSG00000255966, ENSG00000256030, ENSG00000256073, ENSG00000256100, ENSG00000256591, ENSG00000256745, ENSG00000256966, ENSG00000257052, ENSG00000257135, ENSG00000257155, ENSG00000257303, ENSG00000257341, ENSG00000257390, ENSG00000257921, ENSG00000258017, ENSG00000258077, ENSG00000258168, ENSG00000258186, ENSG00000258325, ENSG00000258446, ENSG00000258529, ENSG00000258539,
ENSG00000258568, ENSG00000258570, ENSG00000258653, ENSG00000258674, ENSG00000258704, ENSG00000258790, ENSG00000258957, ENSG00000258999, ENSG00000259164, ENSG00000259242, ENSG00000259279, ENSG00000259338, ENSG00000259349, ENSG00000259467, ENSG00000259500, ENSG00000259577, ENSG00000259826, ENSG00000260000, ENSG00000260005, ENSG00000260007, ENSG00000260018, ENSG00000260101, ENSG00000260148, ENSG00000260156, ENSG00000260170,
ENSG00000260213, ENSG00000260219, ENSG00000260249, ENSG00000260342, ENSG00000260404, ENSG00000260430, ENSG00000260493, ENSG00000260498, ENSG00000260526, ENSG00000260669, ENSG00000260742, ENSG00000260778, ENSG00000260874, ENSG00000260899, ENSG00000260927, ENSG00000260992, ENSG00000261002, ENSG00000261029, ENSG00000261071, ENSG00000261202, ENSG00000261220, ENSG00000261242, ENSG00000261423, ENSG00000261431, ENSG00000261437,
ENSG00000261459, ENSG00000261575, ENSG00000261832, ENSG00000261884, ENSG00000261886, ENSG00000262294, ENSG00000262302, ENSG00000262583, ENSG00000262587, ENSG00000262660, ENSG00000262831, ENSG00000262879, ENSG00000263020, ENSG00000263050, ENSG00000263063, ENSG00000263307, ENSG00000263370, ENSG00000263585, ENSG00000263809, ENSG00000264066, ENSG00000264070, ENSG00000264187, ENSG00000264538, ENSG00000264920, ENSG00000265257,
ENSG00000265401, ENSG00000265888, ENSG00000266929, ENSG00000266959, ENSG00000266969, ENSG00000267048, ENSG00000267110, ENSG00000267125, ENSG00000267140, ENSG00000267168, ENSG00000267264, ENSG00000267278, ENSG00000267280, ENSG00000267322, ENSG00000267332, ENSG00000267348, ENSG00000267395, ENSG00000267396, ENSG00000267416, ENSG00000267436, ENSG00000267446, ENSG00000267477, ENSG00000267512, ENSG00000267533, ENSG00000267552,
ENSG00000267598, ENSG00000267737, ENSG00000267764, ENSG00000267980, ENSG00000268061, ENSG00000268133, ENSG00000268230, ENSG00000268279, ENSG00000268750, ENSG00000268790, ENSG00000268858, ENSG00000269038, ENSG00000269054, ENSG00000269307, ENSG00000269321, ENSG00000269352, ENSG00000269403, ENSG00000269476, ENSG00000269590, ENSG00000269806, ENSG00000269961, ENSG00000269968, ENSG00000270069, ENSG00000270084, ENSG00000270149,
ENSG00000270177, ENSG00000270316, ENSG00000270402, ENSG00000270532, ENSG00000270761, ENSG00000270804, ENSG00000270982, ENSG00000271002, ENSG00000271119, ENSG00000271200, ENSG00000271853, ENSG00000271918, ENSG00000271980, ENSG00000271991, ENSG00000272081, ENSG00000272146, ENSG00000272172, ENSG00000272192, ENSG00000272205, ENSG00000272273, ENSG00000272277, ENSG00000272410, ENSG00000272523, ENSG00000272524, ENSG00000272525,
ENSG00000272556, ENSG00000272645, ENSG00000272662, ENSG00000272663, ENSG00000272677, ENSG00000272692, ENSG00000272734, ENSG00000272752, ENSG00000272772, ENSG00000272869, ENSG00000272888, ENSG00000272894, ENSG00000272916, ENSG00000272933, ENSG00000272969, ENSG00000272994, ENSG00000273004, ENSG00000273015, ENSG00000273046, ENSG00000273047, ENSG00000273106, ENSG00000273137, ENSG00000273189, ENSG00000273217, ENSG00000273249,
ENSG00000273270, ENSG00000273571, ENSG00000273596, ENSG00000273654, ENSG00000273658, ENSG00000273674, ENSG00000273885, ENSG00000273961, ENSG00000274322, ENSG00000275146, ENSG00000275294, ENSG00000275645, ENSG00000275674, ENSG00000276087, ENSG00000276718, ENSG00000276805, ENSG00000277072, ENSG00000277108, ENSG00000277269, ENSG00000277324, ENSG00000277427, ENSG00000277460, ENSG00000277502, ENSG00000277583, ENSG00000277599,
ENSG00000277602, ENSG00000277967, ENSG00000278013, ENSG00000278050, ENSG00000278144, ENSG00000278334, ENSG00000278621, ENSG00000278876, ENSG00000278952, ENSG00000278977, ENSG00000279009, ENSG00000279014, ENSG00000279048, ENSG00000279095, ENSG00000279140, ENSG00000279164, ENSG00000279306, ENSG00000279349, ENSG00000279407, ENSG00000279473, ENSG00000279491, ENSG00000279528, ENSG00000279584, ENSG00000279656, ENSG00000279689,
ENSG00000279742, ENSG00000279753, ENSG00000279799, ENSG00000279809, ENSG00000279838, ENSG00000279865, ENSG00000279886, ENSG00000279901, ENSG00000280042, ENSG00000280063, ENSG00000280132, ENSG00000280163, ENSG00000280177, ENSG00000280186, ENSG00000280266, ENSG00000280303, ENSG00000280311, ENSG00000280351, ENSG00000280367, ENSG00000280400, ENSG00000280416, ENSG00000280426, ENSG00000280440, ENSG00000280530, ENSG00000280607,
ENSG00000280778, ENSG00000280893, ENSG00000280987, ENSG00000281010, ENSG00000281348, ENSG00000282206, ENSG00000282278, ENSG00000282827, ENSG00000282836, ENSG00000283142, ENSG00000283208, ENSG00000283234, ENSG00000283321, ENSG00000283549, ENSG00000283563, ENSG00000283635, ENTPD2, ENTPD3-AS1, ENTPD7, ENTREP3, ENY2, EOGT, EP300, EP400P1, EPB41,
EPC1, EPC1-AS1, EPDR1, EPG5, EPHA1, EPHA2, EPHB6, EPM2AIP1, EPN1, EPN2, EPOR, EPPK1, EPRS1, EPS8L1, EPS8L2, ERBB2, ERBIN, ERC1, ERCC1, ERCC2, ERCC5, ERCC6, ERCC6L2, ERCC6L2-AS1, EREG,
ERFL, ERGIC1, ERGIC2, ERGIC3, ERI2, ERI3, ERLEC1, ERLIN1, ERMARD, ERO1A, ERRFI1, ERVK3-1, ESCO1, ESPL1, ESPN, ESR2, ESRP1, ESRP2, ESRRA, ESS2, ESYT1, ETFB, ETFRF1, ETNK1, ETNK1-DT,
ETS1, ETS2, ETV2, EVA1B, EVA1C, EVI5L, EVL, EWSR1, EXD3, EXO1, EXOC1, EXOC3, EXOC7, EXOC8, EXOG, EXOSC1, EXOSC10, EXOSC3, EXOSC4, EXOSC6, EXPH5, EXT1, EXTL3, EXTL3-AS1, EZR,
F12, F2R, F3, FAABTP, FAAP100, FABP5P3, FADS1, FADS2, FAHD1, FAIM, FAM110A, FAM117A, FAM117B, FAM120AOS, FAM120C, FAM131A, FAM131B-AS2, FAM133B, FAM135A, FAM13A, FAM149B1, FAM156A, FAM161B, FAM162A, FAM168B,
FAM171A1, FAM174C, FAM180B, FAM185A, FAM204A, FAM219B, FAM21EP, FAM222B, FAM228B, FAM239A, FAM47E, FAM50A, FAM53B, FAM76A, FAM76B, FAM86B1, FAM86DP, FAM86EP, FAM86FP, FAM86HP, FAM86KP, FAN1, FANCA, FANCE, FANCG,
FANCL, FANK1, FARP2, FASN, FASTKD2, FASTKD4, FAT1, FBF1, FBH1, FBL, FBRSL1, FBXL16, FBXL17, FBXL18, FBXL19, FBXL20, FBXL5, FBXL6, FBXL9P, FBXO15, FBXO21, FBXO22, FBXO27, FBXO28, FBXO31,
FBXO34, FBXO34-AS1, FBXO36, FBXO4, FBXO41, FBXO42, FBXO5, FBXO6, FBXO7, FBXO8, FBXW2, FBXW5, FBXW9, FCGRT, FCHO2, FDPS, FDX2, FDXACB1, FECH, FEM1A, FENDRR, FER, FERMT2, FGD4, FGD5-AS1,
FGF12, FGFR1, FGFR1OP2, FGFR4, FGFRL1, FHL1P1, FHL2, FHOD1, FIP1L1, FIRRM, FIS1, FITM2, FIZ1, FKBP14, FKBP1A, FKBP2, FKBP4, FKBP7, FKBP8, FKBPL, FKRP, FKTN-AS1, FLAD1, FLCN, FLG-AS1,
FLII, FLJ30679, FLNA, FLOT1, FLOT2, FLT3LG, FLVCR1, FMC1, FMC1-LUC7L2, FMNL1, FNBP4, FNDC3B, FNIP1, FNTA, FNTB, FO704657.1, FOS, FOSL2, FOXD1, FOXF1, FOXH1, FOXJ3, FOXK2, FOXL1, FOXM1,
FOXN3, FOXN3-AS1, FOXRED1, FPGS, FRAS1, FRAT1, FREY1, FRG1, FRG1-DT, FRMD6, FRMD6-AS1, FRS3, FRYL, FSCN3, FSTL3, FTCD, FTCDNL1, FTH1, FTL, FTSJ3, FUBP1, FUBP3, FUCA2, FUNDC1, FUS,
FUT4, FUT8, FXN, FXR1, FXR2, FYCO1, FYTTD1, FZD1, G2E3, G3BP1, G3BP2, G6PD, GABARAP, GABPA, GABPB1, GABPB2, GALE, GALK1, GALK2, GALNS, GALNT1, GALNT10, GALNT11, GALNT12, GALNT14,
GALNT5, GALNT6, GALNT8, GANAB, GANC, GAPDH, GAREM2, GARIN5A, GART, GAS5, GAS6, GATA3, GATA3-AS1, GATAD2B, GATC, GATD1, GATD1-DT, GATD3, GAU1, GBA2, GBE1, GCA, GCAT, GCC2, GCDH,
GCFC2, GCH1, GCLC, GCN1, GDAP1, GDAP2, GDF9, GDI2, GDPD1, GEMIN4, GEMIN6, GET4, GFER, GFI1B, GFM1, GFM2, GFOD1, GFPT1, GFUS, GGA1, GGA2, GGA3, GGH, GGN, GGNBP2,
GID8, GIPC2, GJB3, GLCE, GLI2, GLIPR1L1, GLIPR1L2, GLRA3, GLS, GLT8D1, GLTPD2, GLUD1, GLUD1P2, GLUD1P3, GLUL, GLYCTK, GM2A, GMCL1, GMEB2, GMIP, GMNN, GMPPB, GMPR2, GNA11, GNAI2,
GNAI3, GNAL, GNB1, GNB1-DT, GNB1L, GNE, GNG3, GNG5, GNL1, GNL3, GNL3L, GNPAT, GNPDA1, GNPTG, GOLGA1, GOLGA4, GOLPH3L, GON4L, GORAB-AS1, GORASP2, GOT1, GOT1-DT, GPAA1, GPALPP1, GPAM,
GPANK1, GPATCH3, GPATCH4, GPATCH8, GPBP1, GPBP1L1, GPD2, GPHRA, GPHRB, GPI, GPN2, GPN3, GPNMB, GPR107, GPR137, GPR160, GPR162, GPR3, GPR39, GPRC5A, GPRC5C, GPRC5D-AS1, GPS1, GPS2, GPSM1,
GPSM2, GPX1, GPX8, GRAMD1A, GRAMD2A, GREB1, GRHL2-DT, GRHL3, GRHPR, GRIN1, GRIN2B, GRINA, GRK5, GRK6, GRPEL1, GRSF1, GSN, GSPT1, GSTCD, GSTK1, GSTO2, GSTP1, GTF2A1, GTF2E1, GTF2E2,
GTF2H1, GTF2H3, GTF2H4, GTF2I, GTF2IRD2, GTF3A, GTF3C2, GTF3C2-AS2, GTF3C3, GTF3C4, GTF3C6, GTPBP3, GTPBP4, GTPBP8, GTSE1, GTSE1-DT, GTSF1, GUCD1, GUF1, GUSBP11, GZF1, GZMM, H1-9P, H2AC11, H2AC12,
H2AC15, H2AC17, H2AC20, H2AC21, H2AC25, H2AC6, H2AZ1, H2BC11, H2BC12, H2BC17, H2BC18, H2BC20P, H2BC21, H2BC26, H2BC5, H2BC7, H3-3B, H3C12, H3C9P, H3P1, H3P41, H3P42, H3P9, H4C1, H4C16,
H4C8, HACD1, HACD2, HACL2, HAGH, HAGHL, HAPSTR1, HARBI1, HAS3, HAUS1, HAUS4, HAUS6, HAUS8, HAX1, HBP1, HCFC1, HCG25, HCG27, HCP5, HDAC1, HDAC10, HDAC4, HDAC4-AS1, HDAC7, HDDC2,
HDGF, HDGFL2, HDHD2, HDIP1, HDLBP, HEATR5A, HEATR5A-DT, HEATR6, HEBP2, HECTD1, HECTD4, HELLS, HELQ, HELZ, HEMK1, HEMK2, HERC1, HERC3, HERC4, HERPUD1, HES4, HES6, HEXD, HEXIM2, HEXIM2-AS2,
HGFAC, HGH1, HGS, HGSNAT, HHAT, HID1, HIF1AN, HIGD2B, HIKESHI, HINFP, HINT1, HINT2, HINT3, HIP1R, HIPK1, HIPK1-AS1, HIRA, HIRIP3, HIVEP1, HJURP, HK2, HLA-DMA, HLA-H, HLCS, HLCS-AS1,
HLF, HM13, HMBS, HMCES, HMCN1, HMG20B, HMGA1, HMGB1, HMGB2, HMGCL, HMGCR, HMGN1, HMGN1P8, HMGN2, HMOX2, HNRNPA1, HNRNPA2B1, HNRNPA3, HNRNPAB, HNRNPD, HNRNPDL, HNRNPF, HNRNPH1, HNRNPK, HNRNPL,
HNRNPM, HNRNPR, HNRNPU, HNRNPUL1, HOGA1, HOMER3, HOOK2, HOOK3, HOXA11-AS, HOXA7, HOXC-AS1, HOXC-AS2, HOXC4, HOXD8, HP1BP3, HPS5, HPSE, HRAS, HRH1, HS1BP3, HS3ST1, hsa-mir-423, HSBP1, HSBP1L1, HSCB,
HSD11B2, HSD17B1, HSD17B1-AS1, HSD17B11, HSD17B4, HSD17B6, HSD17B8, HSDL1, HSF2, HSP90AA1, HSP90AB1, HSPA12A, HSPA14, HSPA1B, HSPA4L, HSPA8, HSPA9, HSPB6, HSPB9, HSPBAP1, HSPD1, HSPE1, HSPE1-MOB4, HSPH1, HTD2,
HTR5A, HTRA2, HUS1, HUWE1, HYAL2, HYAL3, HYCC1, HYCC2, HYI, HYI-AS1, HYPK, IAH1, IARS1, IBTK, ICA1, ICE2, ID1, ID2-AS1, ID3, IDH1, IDH1-AS1, IDI1, IDUA, IER5, IFIH1,
IFITM10, IFITM3, IFNAR2, IFRD1, IFRD2, IFT140, IFT20, IFT22, IFT25, IFT38, IFT46, IFT56, IGDCC4, IGF1R, IGF2R, IGFL2, IGFL4, IGHMBP2, IGSF9B, IK, IKBKG, IKZF4, IL11RA, IL15RA, IL17D,
IL17RB, IL17RC, IL34, IL4I1, IL5RA, IL6ST, ILF3, ILF3-DT, IMMP2L, IMMT, IMP3, IMPA1, IMPDH2, INAFM1, INAFM2, ING3, ING5, INKA1, INKA2, INKA2-AS1, INO80, INO80C, INO80E, INPP1, INPP5B,
INPP5E, INPP5K, INSIG1, INTS1, INTS11, INTS12, INTS15, INTS2, INTS3, INTS5, INTS6, INTS6-AS1, INTS6L-AS1, INTS8, INTU, IP6K2, IPO11, IPO4, IPO5, IPO9-AS1, IPPK, IQANK1, IQCC, IQCH, IQCH-AS1,
IQCN, IQGAP1, IQSEC2, IRAK1, IRAK1BP1, IREB2, IRF2BP1, IRF2BP2, IRF2BPL, IRF3, IRF5, IRF7, IRF9, IRS1, IRX4, ISCA1, ISG15, ISG20, ISG20L2, ISLR2, ITFG2, ITFG2-AS1, ITGA10, ITGA3, ITGA9-AS1,
ITGAE, ITGB1, ITGB1BP1, ITGB1BP2, ITGB4, ITGB5, ITGB7, ITPR3, ITPRID2, IWS1, JADE1, JAGN1, JAK2, JAK3, JKAMP, JMJD6, JMJD7, JMJD7-PLA2G4B, JMJD8, JOSD2, JPH1, JPH2, JPT2, JSRP1, JUP,
KANK1, KANSL1, KANSL1-AS1, KARS1, KAT14, KAT2A, KAT5, KAT7, KAT8, KATNB1, KAZALD1, KAZALD1-DT, KBTBD11-OT1, KBTBD2, KBTBD3, KBTBD4, KBTBD6, KBTBD6-DT, KCNAB2, KCNAB3, KCNC4, KCNC4-DT, KCNG1, KCNH3, KCNIP2,
KCNIP2-AS1, KCNJ11, KCNJ5-AS1, KCNK1, KCNQ2, KCP, KCTD11, KCTD13, KCTD15, KCTD17, KCTD2, KCTD20, KCTD21-AS1, KCTD3, KCTD5, KDELR2, KDF1, KDM1A, KDM2A, KDM4A, KDM4B, KDM4C, KDM4D, KDM5A, KDM6B,
KDM8, KGD4, KHDRBS1, KHDRBS3, KHNYN, KHSRP, KIAA0513, KIAA0586, KIAA0753, KIAA1328, KIAA1586, KIAA1671, KIAA1958, KIAA2013, KIF11, KIF1B, KIF22, KIF23, KIF23-AS1, KIFC1, KIFC3, KITLG, KLC1, KLC2, KLC4,
KLF10, KLF16, KLF2-DT, KLF3, KLF4, KLF5, KLF6, KLF7, KLHDC2, KLHDC9, KLHL17, KLHL21, KLHL22, KLHL25, KLHL26, KLK10, KLK6, KLK8, KMT2A, KMT2C, KMT2D, KMT5A, KMT5B, KMT5C, KNSTRN,
KNTC1, KPNA2, KPNA3, KPNB1, KPTN, KRABD2, KRABD5, KREMEN2, KRI1, KRIT1, KRR1, KRT10, KRT15, KRT18, KRT19, KRT7, KRT7-AS, KRT8, KRT86, KRT8P12, KRTAP5-AS1, KRTCAP2, KRTCAP3, KSR1, KSR2,
KTN1, KXD1, KYAT1, L2HGDH, L3HYPDH, L3MBTL3, LACTB2, LACTB2-AS1, LAG3, LAMA2, LAMA3, LAMB2, LAMB3, LAMC1, LAMP1, LAMTOR1, LAMTOR2, LAMTOR4, LAMTOR5, LAMTOR5-AS1, LANCL2, LARGE2, LARP1, LARP1B, LARP4B,
LARP4B-DT, LARP6, LARP7, LAT2, LATS1, LBR, LCAT, LCLAT1, LCMT1-AS2, LCN12, LCN2, LCOR, LCORL, LCT-AS1, LDHA, LDHB, LDLR, LDLRAP1, LEFTY1, LEKR1, LEMD2, LENEP, LENG8, LENG8-AS1, LETM1,
LETMD1, LGALS3BP, LGMN, LHB, LHFPL5, LIAS, LIF, LIF-AS1, LIMA1, LIME1, LIMK1, LIMK2, LIN37, LINC00240, LINC00324, LINC00466, LINC00574, LINC00616, LINC00662, LINC00863, LINC00886, LINC00896, LINC00941, LINC01011, LINC01012,
LINC01126, LINC01134, LINC01205, LINC01270, LINC01275, LINC01366, LINC01376, LINC01392, LINC01409, LINC01410, LINC01465, LINC01503, LINC01569, LINC01629, LINC01637, LINC01730, LINC01770, LINC01775, LINC01844, LINC01962, LINC01970, LINC01972, LINC02014, LINC02018, LINC02043,
LINC02166, LINC02210, LINC02210-CRHR1, LINC02280, LINC02321, LINC02324, LINC02352, LINC02482, LINC02617, LINC02733, LINC02777, LINC02875, LINC02901, LINC02980, LINC02987, LINC03009, LINC03048, LINC03126, LINC03143, LIPE, LIPT2, LIX1L-AS1, LLGL2, LLPH, LLPH-DT,
LMBR1L, LMBRD1, LMF2, LMNA, LMNTD2, LNP1, LNPEP, LNX1, LOC100130612, LOC100131496, LOC100287808, LOC100506474, LOC100507250, LOC100652758, LOC100996437, LOC100996660, LOC101927609, LOC101927702, LOC101927793, LOC101928053, LOC101929270, LOC101929408, LOC101929536, LOC101929566, LOC102723566,
LOC102724023, LOC102724159, LOC105274304, LOC105369167, LOC105370024, LOC105370103, LOC105370532, LOC105371062, LOC105372165, LOC105372430, LOC105372480, LOC105372990, LOC105373496, LOC105373888, LOC107984643, LOC107986178, LOC107986277, LOC122526780, LOC124900185, LOC124900193, LOC124900275, LOC124900296, LOC124900339, LOC124900370, LOC124900372,
LOC124900375, LOC124901355, LOC124902108, LOC124902280, LOC124902769, LOC124903031, LOC124903629, LOC124904039, LOC124904154, LOC124904642, LOC124904695, LOC124904795, LOC124904890, LOC124904974, LOC124905119, LOC124907725, LOC124908064, LOC127814295, LOC390332, LOC730668, LONP1, LONP2, LOXL1, LOXL1-AS1, LOXL3,
LPCAT1, LPCAT2, LPCAT3, LPCAT4, LPO, LPP, LPP-AS2, LPXN, LRATD2, LRBA, LRCH3, LRFN2, LRFN4, LRIG2-DT, LRP10, LRP1B, LRP2BP, LRP6, LRR1, LRRC14, LRRC20, LRRC3-DT, LRRC37A3, LRRC37A5P, LRRC37A6P,
LRRC40, LRRC42, LRRC46, LRRC51, LRRC56, LRRC59, LRRC61, LRRC71, LRRC8A, LRRC8B, LRRN2, LRWD1, LSM14A, LSM3, LSM4, LSM5, LSMEM2, LSP1, LSR, LTA4H, LTAP1, LTB4R, LTBP1, LTBP2, LTBP3,
LTBP4, LTBR, LTN1, LTO1, LUC7L, LUC7L2, LUC7L3, LY6K, LYAR, LYPLA1, LYPLA2, LYPLAL1, LYPLAL1-DT, LYRM2, LZIC, LZTR1, LZTS2, MAB21L4, MACF1, MACIR, MACROD1, MACROH2A1, MACROH2A2, MAD1L1, MADCAM1,
MADD, MAEA, MAFA, MAFB, MAFG, MAGED2, MAGIX, MAIP1, MAK16, MAL2, MAL2-AS1, MALAT1, MALSU1, MAN1A2, MAN1C1, MAN2A2, MAN2B1, MAN2C1, MANF, MAOA, MAP1LC3B, MAP2K1, MAP2K2, MAP2K3, MAP2K7,
MAP3K10, MAP3K11, MAP3K12, MAP3K3, MAP3K5, MAP3K8, MAP4, MAP4K2, MAP7-AS1, MAP7D3, MAPK1, MAPK6, MAPK6-DT, MAPK7, MAPKAP1, MAPKBP1, MAPRE1, MARCHF10, MARCHF5, MARCHF6, MARCHF6-DT, MARCHF7, MARCHF9, MARF1, MARK3,
MARS1, MARS2, MARVELD1, MARVELD2, MARVELD3, MAST1, MAST2, MASTL, MAT2A, MATCAP1, MATCAP2, MATN1, MATN1-AS1, MATR3, MAVS, MAZ, MBD2, MBD3, MBD5, MBD6, MBLAC1, MBP, MBTPS1, MC1R, MCAM,
MCEE, MCF2L, MCF2L2P1, MCM2, MCM3AP, MCM4, MCM7, MCM9, MCMBP, MCOLN3, MCRIP1, MCRS1, MCTP2, MCTS1, MDFI, MDH1B, MDH2, MDK, MDN1, MDP1, ME1, MED11, MED13, MED13L, MED14,
MED15, MED18, MED22, MED23, MED24, MED28, MED28-DT, MED29, MED30, MED4, MEF2A, MEF2D, MEGF8, MEI1, MEIG1, MEIOC, MEMO1, MEST, METAP1, METTL1, METTL14, METTL14-DT, METTL15, METTL16, METTL17,
METTL21A, METTL23, METTL25, METTL25B, METTL2B, METTL3, METTL5, METTL8, MEX3C, MFN2, MFSD11, MFSD12, MGAT1, MGAT4B, MGME1, MGRN1, MIB1, MIB2, MICAL1, MICAL3, MICALL1, MICB, MICOS10-DT, MICU2, MID1IP1,
MIDEAS, MIDN, MIEF2, MIEN1, MIER1, MIER2, MIF4GD, MIF4GD-DT, MILIP, MIMS2, MINK1, MIOS, MIPOL1, MIR100, MIR100HG, MIR1184-1, MIR1225, MIR1238, MIR1302-3, MIR145, MIR153-1, MIR1538, MIR17HG, MIR1915, MIR200C,
MIR200CHG, MIR2113HG, MIR219A1, MIR219A2HG, MIR222, MIR3143, MIR3153, MIR3178, MIR3181, MIR3185, MIR3190, MIR3193, MIR3613, MIR3646, MIR3661, MIR3667HG, MIR3680-2, MIR378D2HG, MIR3913-1, MIR3918, MIR3928, MIR4258, MIR4259, MIR4449, MIR4470,
MIR4477A, MIR4479, MIR4482, MIR4484, MIR4525, MIR4530, MIR4638, MIR4664, MIR4669, MIR4688, MIR4710, MIR4726, MIR4730, MIR4734, MIR4757, MIR4769, MIR4796, MIR4999, MIR548AW, MIR5580, MIR5582, MIR5695, MIR5696, MIR5708, MIR584,
MIR6089, MIR616, MIR638, MIR6515, MIR6737, MIR6740, MIR6763, MIR6775, MIR6776, MIR6781, MIR6786, MIR6807, MIR6819, MIR6821, MIR6859-1, MIR6860, MIR6862-2, MIR6864, MIR6892, MIR7-3, MIR7-3HG, MIR7111, MIR7155, MIR760, MIR8077,
MIR9-1HG, MIRLET7I, MIS12, MIS18A, MISO1, MISP, MITF, MIX23, MKKS, MKNK2, MKRN1, MKRN3, MKS1, MKX, MLF2, MLH1, MLLT1, MLLT10, MLX, MLXIP, MMAB, MMACHC, MMP11, MMP23A, MMP23B,
MMP24OS, MMP25, MMRN2, MMS19, MMS22L, MMUT, MNAT1, MNMIP1, MNT, MNX1, MOCOS, MON1B, MORC3, MORC4, MORF4L2, MORN1, MORN5, MOSPD3, MOV10, MOV10L1, MPC2, MPDU1, MPDU1-AS1, MPHOSPH10, MPHOSPH6,
MPHOSPH8, MPI, MPND, MPPE1, MPRIP, MPV17, MPV17L2, MPZ, MPZL3, MRFAP1L2, MRI1, MRM2, MRNIP, MROH1, MROH6, MRPL10, MRPL12, MRPL13, MRPL15, MRPL16, MRPL17, MRPL18, MRPL2, MRPL24, MRPL27,
MRPL28, MRPL33, MRPL34, MRPL39, MRPL4, MRPL40, MRPL42, MRPL44, MRPL45, MRPL48, MRPL51, MRPL53, MRPL54, MRPL55, MRPL58, MRPL9, MRPS10, MRPS12, MRPS14, MRPS15, MRPS16, MRPS17, MRPS18B, MRPS18C, MRPS2,
MRPS23, MRPS27, MRPS28, MRPS31P5, MRPS33, MRPS34, MRPS7, MRRF, MRTO4, MSANTD2, MSANTD2-AS1, MSH3, MSH5, MSH6, MSI2, MSL1, MSL2, MSL3, MSL3P1, MSLNL, MSMP, MSRB2, MSRB3, MST1, MSTO1,
MSX1, MSX2, MT-ND5, MT-TH, MT-TL2, MT-TS2, MT1E, MT2A, MTA1, MTA2, MTAP, MTBP, MTCO3P12, MTDH, MTERF1, MTERF2, MTERF3, MTERF4, MTF1, MTF2, MTFMT, MTFR1L, MTG1, MTG2, MTHFD1L,
MTHFS, MTHFSD, MTIF2, MTIF3, MTMR2, MTND1P15, MTND6P18, MTOR, MTPAP, MTR, MTRES1, MTREX, MTRR, MTSS1, MTURN, MTX1, MUTYH, MVD, MVK, MVP, MXD1, MXI1, MXRA7, MYADM, MYBBP1A,
MYCBP, MYDGF, MYG1, MYH9, MYL12-AS1, MYL12A, MYL12B, MYL5, MYL6B, MYNN, MYO15B, MYO19, MYO1B, MYO1B-AS1, MYO1C, MYO5B, MYO7A, MYO9A, MYO9B, MYOF, MYOM3, MYPOP, MZF1, MZT2A, MZT2B,
NAA15, NAA16, NAA20, NAA25, NAA30, NAA35, NAA50, NAA80, NAAA, NAALADL1, NAB2, NABP1, NABP2, NACA, NADK, NAF1, NAGLU, NAGS, NAIF1, NANS, NAP1L1, NAP1L4, NAPEPLD, NAPG, NAPRT,
NARF, NARF-AS2, NAT10, NAT14, NAV3, NAXE, NBAS, NBEAL2, NBN, NBPF1, NBPF11, NBPF25P, NBR2, NCAPD2, NCAPD3, NCAPG, NCAPH2, NCBP2, NCBP2AS2, NCBP3, NCEH1, NCK1, NCK1-DT, NCK2, NCKAP1,
NCKAP5L, NCKIPSD, NCLN, NCOA2, NCOA3, NCOA5, NCOA7, NCOR1, NDRG1, NDRG4, NDST1, NDST2, NDUFA10, NDUFA13, NDUFA2, NDUFA6-DT, NDUFA9, NDUFAB1, NDUFAF4, NDUFAF5, NDUFAF6, NDUFAF7, NDUFAF8, NDUFB11, NDUFB2,
NDUFB3, NDUFB6, NDUFB8, NDUFB9, NDUFC1, NDUFS1, NDUFS2, NDUFS3, NDUFS4, NDUFS7, NDUFV1, NDUFV1-DT, NDUFV2, NDUFV2-AS1, NDUFV3, NEAT1, NECAB3, NECAP1, NECTIN3, NEDD8, NEDD8-MDP1, NEIL1, NEK1, NEK7, NEK8,
NEK9, NELFA, NEMP1, NET1, NEURL4, NF2, NFAT5, NFATC2IP, NFATC4, NFE2L1, NFE2L1-DT, NFE2L2, NFIB, NFIB-AS1, NFIC, NFKB1, NFKB2, NFKBIA, NFKBID, NFKBIZ, NFS1, NFX1, NFYA, NFYC, NGDN,
NGFR, NGLY1, NGRN, NHLRC3, NHS, NIBAN2, NICOL1, NID2, NIFK, NINL, NIP7, NIPA2, NIPAL1, NIPAL3, NIPBL, NIT1, NKAPD1, NKIRAS1, NKIRAS2, NLK, NLRX1, NMD3, NME1, NME1-NME2, NME3,
NME6, NMRAL1, NMT1, NOC2L, NOC3L, NOCT, NOD1, NOG, NOL11, NOL3, NOL6, NOL7, NOL9, NOLC1, NONO, NOP16, NOP2, NOP53, NOP56, NOP58, NOP9, NOX4, NOXA1, NOXO1, NPB,
NPC1, NPFF, NPHP3, NPHP3-ACAD11, NPHP3-AS1, NPIPP1, NPM1, NPRL3, NPTN, NQO1-AS1, NQO2, NQO2-AS1, NR1D1, NR1D2, NR2C1, NR2C2, NR2C2AP, NR2F2, NR3C1, NR4A1, NR4A1AS, NR6A1, NRAS, NRAV, NRBP1,
NRDC, NREP, NRF1, NRN1L, NRP1, NRXN2, NSD2, NSD3, NSF, NSFL1C, NSMCE1, NSMCE1-DT, NSMCE2, NSMCE4A, NSMF, NSRP1, NSUN3, NSUN4, NSUN5, NSUN6, NT5DC2, NTAQ1, NTHL1, NTMT1, NTN3,
NUB1, NUBP1, NUBPL, NUCB1, NUCB1-AS1, NUCB2, NUCLEOLIN, NUDT1, NUDT17, NUDT22, NUDT5, NUF2, NUFIP1, NUMA1, NUMBL, NUP107, NUP153, NUP210L, NUP214, NUP35, NUP42, NUP50-DT, NUP62, NUP85, NUTM2A-AS1,
NXF1, NXN, NYAP1, OARD1, OAS3, OAZ1, OAZ2, OAZ3, OCLN, ODAD1, ODC1, ODR4, OFD1, OGA, OGFOD3, OGT, OMP, OPA1, OR51I2, ORAI3, ORC4, ORC6, ORMDL1, ORMDL2, OSBP,
OSBP2, OSBPL5, OSBPL8, OSCP1, OSER1, OSER1-DT, OSGEP, OSGEPL1, OSGEPL1-AS1, OSGIN1, OSGIN2, OSTC, OTUB1, OTUD3, OTUD4, OTUD7B, OTX1, OVCA2, OVOS2P, OXCT1, OXR1, OXSM, P2RX5, P3H4, P4HA1,
P4HB, P4HTM, PAAF1, PABPC1, PABPC1L, PABPC4, PABPN1, PACRG, PACS1, PACSIN3, PADI2, PAF1, PAFAH1B1, PAFAH1B2, PAFAH2, PAGR1, PAIP1, PAK1, PAK1IP1, PAK6-AS1, PALLD, PALM3, PAM, PAM16, PAN2
